Organism: Drosophila melanogaster
Source: Alliance of Genome Resources curated wild-type expression

Genes expressed here (60):
- LeuRS-m (Leucyl-tRNA synthetase, mitochondrial): (embryonic stage 11, RNA in situ); (embryonic stage 12, RNA in situ)
- Vha100-2 (Vacuolar H[+] ATPase 100kD subunit 2): (embryonic stage 11, RNA in situ); (embryonic stage 12, RNA in situ)
- gem (gemini): (embryonic stage 11, RNA in situ); (embryonic stage 12, RNA in situ)
- Prat (Phosphoribosylamidotransferase): (embryonic stage 12, RNA in situ); (embryonic stage 11, RNA in situ)
- SLIRP1 (SRA stem-loop interacting RNA binding protein 1): (embryonic stage 12, RNA in situ); (embryonic stage 11, RNA in situ)
- nop5 (nop5): (embryonic stage 11, RNA in situ); (embryonic stage 12, RNA in situ)
- CG31871 (uncharacterized protein): (embryonic stage 11, RNA in situ); (embryonic stage 12, RNA in situ)
- NFAT (NFAT nuclear factor): (embryonic stage 11, RNA in situ); (embryonic stage 12, RNA in situ)
- Glys (Glycogen synthase): (embryonic stage 11, RNA in situ); (embryonic stage 12, RNA in situ)
- Ttd14 (TRPL translocation defect 14): (embryonic stage 12, RNA in situ); (embryonic stage 11, RNA in situ)
- Cyt-c1 (Cytochrome c1): (embryonic stage 12, RNA in situ); (embryonic stage 11, RNA in situ)
- CG3097 (uncharacterized protein): (embryonic stage 11, RNA in situ); (embryonic stage 12, RNA in situ)
- Lgr1 (Leucine-rich repeat-containing G protein-coupled receptor 1): (embryonic stage 12, RNA in situ); (embryonic stage 11, RNA in situ)
- dysf (dysfusion): (embryonic stage 14, RNA in situ) PMID:11404084; (embryonic stage 12, RNA in situ) PMID:11404084; 7 more
- lbe (ladybird early): (late extended germ band stage, immunohistochemistry) PMID:9006070; (embryonic stage 14, immunohistochemistry) PMID:9006070; 9 more
- kcc (kazachoc): (embryonic stage 14, RNA in situ) PMID:19828839; (embryonic stage 12, RNA in situ) PMID:19828839; 1 more
- pcs (parcas): (embryonic stage 12, RNA in situ); (embryonic stage 11, RNA in situ)
- CCT8 (Chaperonin containing TCP1 subunit 8): (embryonic stage 12, RNA in situ); (embryonic stage 11, RNA in situ)
- Non3 (Novel nucleolar protein 3): (embryonic stage 12, RNA in situ); (embryonic stage 11, RNA in situ)
- ND-23 (NADH dehydrogenase (ubiquinone) 23 kDa subunit): (embryonic stage 12, RNA in situ); (embryonic stage 11, RNA in situ)
- CG32344 (uncharacterized protein): (embryonic stage 11, RNA in situ); (embryonic stage 12, RNA in situ)
- Taf10b (TBP-associated factor 10b): (embryonic stage 13, immunohistochemistry) PMID:10669741; (late extended germ band stage, immunohistochemistry) PMID:10669741; 3 more
- Nle (Notchless): (embryonic stage 12, RNA in situ); (embryonic stage 11, RNA in situ)
- lbl (ladybird late): (embryonic stage 11, RNA in situ); (embryonic stage 12, RNA in situ)
- tko (technical knockout): (embryonic stage 11, RNA in situ); (embryonic stage 12, RNA in situ)
- Taf10 (TBP-associated factor 10): (embryonic stage 13, immunohistochemistry) PMID:10669741; (embryonic stage 11, immunohistochemistry) PMID:10669741; 3 more
- Myd88 (Myd88): (embryonic stage 11, RNA in situ); (embryonic stage 12, RNA in situ)
- fkh (fork head): (embryonic stage 13, in situ reporter) PMID:1969795
- Art3 (Arginine methyltransferase 3): (embryonic stage 11, RNA in situ); (embryonic stage 12, RNA in situ)
- CG33111 (uncharacterized protein): (embryonic stage 11, RNA in situ); (embryonic stage 12, RNA in situ)
- GLaz (Glial Lazarillo): (embryonic stage, RNA in situ) PMID:10949044
- mir-10 (mir-10 stem loop): (embryonic stage 14, RNA in situ) PMID:22393361; (embryonic stage 14, RNA in situ) PMID:16330759; 5 more
- Sox100B (Sox100B): (embryonic stage 11, RNA in situ); (embryonic stage 12, RNA in situ)
- CG30349 (uncharacterized protein): (embryonic stage 12, RNA in situ); (embryonic stage 11, RNA in situ)
- CG10565 (uncharacterized protein): (embryonic stage 11, RNA in situ); (embryonic stage 12, RNA in situ)
- CG9993 (uncharacterized protein): (embryonic stage 12, RNA in situ); (embryonic stage 11, RNA in situ)
- l(3)07882 (lethal (3) 07882): (embryonic stage 11, RNA in situ); (embryonic stage 12, RNA in situ)
- CG8531 (uncharacterized protein): (embryonic stage 11, RNA in situ); (embryonic stage 12, RNA in situ)
- neo (neyo): (embryonic stage 12, RNA in situ); (embryonic stage 11, RNA in situ)
- fz3 (frizzled 3): (embryonic stage 12, in situ reporter) PMID:10498678; (embryonic stage 12, RNA in situ) PMID:10498678; 2 more
- Myc (Myc): (embryonic stage 11, RNA in situ); (embryonic stage 12, RNA in situ)
- CG43861 (uncharacterized protein): (embryonic stage 11, RNA in situ); (embryonic stage 12, RNA in situ)
- anox (anorexia): (embryonic stage 11, RNA in situ); (embryonic stage 12, RNA in situ)
- cad (caudal): (embryonic stage 12, RNA in situ); (embryonic stage 11, RNA in situ)
- aus (argus): (embryonic stage 12, RNA in situ); (embryonic stage 11, RNA in situ)
- eve (even skipped): (embryonic stage 11, RNA in situ); (embryonic stage 12, RNA in situ)
- r-l (rudimentary-like): (embryonic stage 12, RNA in situ); (embryonic stage 11, RNA in situ)
- IleRS (Isoleucyl-tRNA synthetase): (embryonic stage 12, RNA in situ); (embryonic stage 11, RNA in situ)
- Msr-110 (Msr-110): (embryonic stage 11, RNA in situ); (embryonic stage 12, RNA in situ)
- CG17834 (uncharacterized protein): (embryonic stage 11, RNA in situ); (embryonic stage 12, RNA in situ)
- Xrp1 (Xrp1): (embryonic stage 12, RNA in situ); (embryonic stage 11, RNA in situ)
- CG42673 (uncharacterized protein): (embryonic stage 12, RNA in situ); (embryonic stage 11, RNA in situ)
- Rrp5 (Ribosomal RNA Processing 5): (embryonic stage 11, RNA in situ); (embryonic stage 12, RNA in situ)
- CG5033 (uncharacterized protein): (embryonic stage 12, RNA in situ); (embryonic stage 11, RNA in situ)
- Pvf1 (PDGF- and VEGF-related factor 1): (embryonic stage 12, RNA in situ); (embryonic stage 11, RNA in situ)
- CG8249 (uncharacterized protein): (embryonic stage 11, RNA in situ); (embryonic stage 12, RNA in situ)
- kdn (knockdown): (embryonic stage 11, RNA in situ); (embryonic stage 12, RNA in situ)
- NKCC (sodium potassium chloride cotransporter): (embryonic stage 12, RNA in situ) PMID:19828839; (embryonic stage 14, RNA in situ) PMID:19828839; 1 more
- Pdp1 (PAR-domain protein 1): (embryonic stage 11, RNA in situ); (embryonic stage 12, RNA in situ)
- dnk (deoxyribonucleoside kinase): (embryonic stage 11, RNA in situ); (embryonic stage 12, RNA in situ)

Structure: anal pad primordium
Primordium of the anal pad of the late extended germ band and dorsal closure embryo that will give rise to the embryonic anal pads.
Identifier: FBbt:00016008
Parent terms: is a developing embryonic structure; is a primordium; is a ventral ectoderm derivative; part of late extended germ band embryo; part of dorsal closure embryo
